# precatalytic spliceosome

Organism: Saccharomyces cerevisiae S288C
Source: Gene Ontology annotations
Aspect: cellular component
Evidence codes: IBA biological aspect of ancestor

A spliceosomal complex that is formed by the recruitment of a preassembled U5-containing tri-snRNP to the prespliceosome. Although all 5 snRNPs are present, the precatalytic spliceosome is catalytically inactive. The precatalytic spliceosome includes many proteins in addition to those found in the associated snRNPs.

Genes annotated directly: part of, IBA (20):
SMD1, SNU13, SME1, SMX2, LSM3, SNU66, LSM2, RIM4, SMD3, MAK31, YSF3, IST3, PRP38, SNP1, PRP31, CUS1, RDS3, LSM8, SMD2, PRP4

Identifier: GO:0071011
Parent terms: is a spliceosomal complex
